Organism: Mus musculus
Source: CellMarker 2.0
Tissue: Uterine cervix
Condition: normal

Marker genes (4):
- Krt7 (keratin 7): experiment (PMID 33462395)
- Agr2 (anterior gradient 2): experiment (PMID 33462395)
- Slc25a16 (solute carrier family 25 (mitochondrial carrier, Graves disease autoantigen), member 16): reported as GDA; experiment (PMID 33462395)
- Krt18 (keratin 18): experiment (PMID 33462395)

Cell type: Columnar epithelial cell, Uterine cervix
Cell Ontology: CL:1000405
Papers: Opposing Wnt signals regulate cervical squamocolumnar homeostasis and emergence of metaplasia. Nature cell biology 2021 (PMID 33462395)
